cyanazine
Homo sapiens, Harmonizome dataset CTD Gene-Chemical Interactions

A chloro-1,3,5-triazine that is 2-chloro-1,3,5-triazine substituted by an ethyl amino and a (2-cyanopropan-2-yl)amino group at positions 6 and 4 respectively. (Chemical Entities of Biological Interest Ontology, CHEBI_38069)

Link: http://ctdbase.org/detail.go?type=chem&acc=C007168
Set type: chemical
Association: gene-chemical associations by manual literature curation
Measurement: association by literature curation

Genes (8):
PRL ESR2 DRD2 PDE4A ADRA2A DBH ESR1 TH
